Organism: Mus musculus
Source: Gene Ontology annotations
Aspect: biological process
Evidence codes: IBA biological aspect of ancestor; IDA direct assay; IEA electronic annotation; IMP mutant phenotype; ISO sequence orthology; ISS sequence or structural similarity

Genes annotated directly (11):
- Asic1 (acid-sensing ion channel 1): involved in, ISS; IEA; ISO
- Hvcn1 (hydrogen voltage-gated channel 1): involved in, ISS; IEA; ISO
- Pcmt1 (protein-L-isoaspartate (D-aspartate) O-methyltransferase 1): involved in, ISO
- Hyal1 (hyaluronoglucosaminidase 1): involved in, ISS; IEA; ISO
- Gpld1 (glycosylphosphatidylinositol specific phospholipase D1): involved in, ISS; ISO
- Kcnk18 (potassium channel, subfamily K, member 18): involved in, IEA; ISO
- Pkd2l1 (polycystic kidney disease 2-like 1): involved in, IDA PMID:28904867
- Gna11 (guanine nucleotide binding protein, alpha 11): acts upstream of or within, IMP (occurs in islets of Langerhans) PMID:22733973
- Mcoln1 (mucolipin 1): involved in, IMP PMID:29019981
- Gja1 (gap junction protein, alpha 1): involved in, IDA PMID:14699011
- Gpr68 (G protein-coupled receptor 68): acts upstream of or within, IMP (occurs in islets of Langerhans) PMID:22733973 | involved in, IBA

Further genes annotated to more specific terms (22):
- Kcne1 (potassium voltage-gated channel, Isk-related subfamily, member 1)
- Scnn1g (sodium channel, nonvoltage-gated 1 gamma)
- Trpv1 (transient receptor potential cation channel, subfamily V, member 1)
- Scnn1a (sodium channel, nonvoltage-gated 1 alpha)
- Slc9a1 (solute carrier family 9 (sodium/hydrogen exchanger), member 1)
- Scnn1b (sodium channel, nonvoltage-gated 1 beta)
- Rab11fip5 (RAB11 family interacting protein 5 (class I))
- Chp1 (calcineurin-like EF hand protein 1)
- Kcnk9 (potassium channel, subfamily K, member 9)
- Gpr4 (G protein-coupled receptor 4)
- Kcnk3 (potassium channel, subfamily K, member 3)
- Insrr (insulin receptor-related receptor)
- Gnas (GNAS complex locus)
- Gnaq (guanine nucleotide binding protein, alpha q polypeptide)
- Asic2 (acid-sensing ion channel 2)
- Gpr65 (G-protein coupled receptor 65)
- Pkd1l3 (polycystic kidney disease 1 like 3)
- Kcnk4 (potassium channel, subfamily K, member 4)
- Kcnk1 (potassium channel, subfamily K, member 1)
- Icmt (isoprenylcysteine carboxyl methyltransferase)
- Rab11b (RAB11B, member RAS oncogene family)
- Gh (growth hormone)

GO term: cellular response to pH
Any process that results in a change in state or activity of a cell (in terms of movement, secretion, enzyme production, gene expression, etc.) as a result of a pH stimulus. pH is a measure of the acidity or basicity of an aqueous solution.
Identifier: GO:0071467
Parent terms: is a response to pH; is a cellular response to abiotic stimulus
Child terms with annotated genes: cellular response to acidic pH (21); cellular response to alkaline pH (4)
